microRNA set: IGLC3
Species: Homo sapiens
Database: miEAA, miRTarBase mature

microRNAs (1):
- hsa-miR-335-5p
